# HP_POOR_HAND_EYE_COORDINATION

Organism: Homo sapiens
Source: MSigDB 2026.2.Hs, Human Phenotype Ontology

Poor hand-eye coordination

Members (6):
TRANK1, RNF168, TBC1D24, SLC6A8, CPLX1, SCN8A

Exact source: HP:0007057
